Regulator (lncRNA or gene): SLC16A1-AS1 (SLC16A1 antisense RNA 1)
Species: Homo sapiens
Database: LncTarD

Negatively regulated targets (1):
- MIR141 (microRNA 141): Hepatocellular carcinoma, DNA methylation, cell proliferation(+); PMID 33744723
